# premammillary nucleus

Organism: Mus musculus
Source: Alliance of Genome Resources curated wild-type expression
Aspect: anatomical structure

Genes expressed here (2):
- Lingo1 (leucine rich repeat and Ig domain containing 1): (TS28, immunohistochemistry) PMID:18186492
- Cntn5 (contactin 5): (TS28, RNA in situ) PMID:28346043

Identifier: EMAPA:38257
Parent terms: is a hypothalamic nucleus; part of hypothalamus medial zone
